# EO-1606

Organism: Homo sapiens
Source: Probes & Drugs

Targets (4):
- MAPK13 (mitogen-activated protein kinase 13): biochemical pActivity 7.46
- MAPK14 (mitogen-activated protein kinase 14): biochemical pActivity 7.46
- MAPK11 (mitogen-activated protein kinase 11): biochemical pActivity 7.46
- MAPK12 (mitogen-activated protein kinase 12): biochemical pActivity 7.46
